Disease: Oculomotor Nerve Injuries
Species: Rattus norvegicus
Database: Rat Genome Database disease ontology annotations
Description: Traumatic injuries to the OCULOMOTOR NERVE. This may result in various eye movement dysfunction.
Identifier: DOID:9000106
Synonyms: Cranial Nerve III Injury; Oculomotor Nerve Avulsion; Oculomotor Nerve Avulsions; Oculomotor Nerve Contusion; Oculomotor Nerve Contusions; Oculomotor Nerve Injury
Parent terms: is a third cranial nerve disease; is a Cranial Nerve Injuries
Evidence codes: IEP expression pattern

Genes annotated directly (1):
- Ntrk2 (neurotrophic receptor tyrosine kinase 2): IEP PMID:21456016
